GO Biological Process Annotations 2025
Organism: Homo sapiens
Source: Harmonizome
curated annotations of genes with biological processes

intralumenal vesicle formation: PRICKLE1, SNX3
  The evagination of the endosome membrane, resulting in the formation of a vesicle. (Gene Ontology, GO_0070676)
maintenance of Golgi location: ARHGAP21, TBCCD1, UVRAG
  Any process in which the Golgi is maintained in a specific location within a cell and prevented from moving elsewhere. (Gene Ontology, GO_0051684)
negative regulation of adiponectin secretion: IL1B, RAB11FIP1, RAB11FIP3, RAB11FIP5
  Any process that stops, prevents, or reduces the frequency, rate or extent of the regulated release of adiponectin from a cell. (Gene Ontology, GO_0070164)
riboflavin biosynthetic process: RFK
  The chemical reactions and pathways resulting in the formation of riboflavin (vitamin B2), the precursor for the coenzymes flavin mononucleotide (FMN) and flavin adenine dinucleotide (FAD). (Gene Ontology, GO_0009231)
N-terminal peptidyl-L-cysteine N-palmitoylation: HHAT
  The covalent attachment of a palmitoyl group to a nitrogen (N) atom in an N-terminal cysteine residue to form N-palmitoyl-L-cysteine. (Gene Ontology, GO_0018009)
surfactant secretion: TMEM63A, TMEM63B
glutamate catabolic process via 2-hydroxyglutarate: ADHFE1
regulation of acetylcholine secretion, neurotransmission: CHRNA3, SLC18A3
  Any process that modulates the frequency, rate or extent of the regulated release of acetylcholine. (Gene Ontology, GO_0014056)
gamma-aminobutyrate shunt: GAD1, GAD2
eosinophil mediated immunity: CCL3, FCER1A, VAMP2, VAMP7, VAMP8
trophoblast giant cell differentiation: E2F7, E2F8, HAND1, PLK4, SOX15
  The process in which a relatively unspecialized cell acquires specialized features of a trophoblast giant cell of the placenta. Trophoblast giant cells are the cell of the placenta that line the maternal decidua. (Gene Ontology, GO_0060707)
regulation of microglial cell mediated cytotoxicity: CX3CR1, ITGAM, SPI1, STAP1, TYROBP
radial spoke assembly: LRRC23, RSPH4A, RSPH9
carotene catabolic process: BCO1, BCO2
  The chemical reactions and pathways resulting in the breakdown of carotenes, hydrocarbon carotenoids. (Gene Ontology, GO_0016121)
regulation of sulfur metabolic process: TM9SF2
  Any process that modulates the frequency, rate or extent of the chemical reactions and pathways involving sulfur, the nonmetallic element sulfur or compounds that contain sulfur. (Gene Ontology, GO_0042762)
negative regulation of spontaneous neurotransmitter secretion: PRKN
flavin adenine dinucleotide catabolic process: VCP
mannose metabolic process: PMM1, PMM2, TAC4
  The chemical reactions and pathways involving mannose, the aldohexose manno-hexose, the C-2 epimer of glucose. The D-(+)-form is widely distributed in mannans and hemicelluloses and is of major importance in the core oligosaccharide of N-linked oligosaccharides of glycoproteins. (Gene Ontology, GO_0006013)
DN3 thymocyte differentiation: CCR6
starch catabolic process: MGAM
  The chemical reactions and pathways resulting in the breakdown of starch, the most important reserve polysaccharide in plants. (Gene Ontology, GO_0005983)
L-cysteine metabolic process: AGXT, CDO1, LOC102724560
  The chemical reactions and pathways involving L-cysteine, the L-enantiomer of 2-amino-3-mercaptopropanoic acid, i.e. (2R)-2-amino-3-mercaptopropanoic acid. (Gene Ontology, GO_0046439)
citrulline biosynthetic process: ALDH18A1, OTC, PM20D1
  The chemical reactions and pathways resulting in the formation of citrulline, N5-carbamoyl-L-ornithine, an alpha amino acid not found in proteins. (Gene Ontology, GO_0019240)
regulation of nucleus size: HP1BP3
  Any process that modulates the size of the nucleus. (Gene Ontology, GO_0097298)
establishment of left/right asymmetry: CFAP45, CFAP52, CIROP, ENKUR, PIERCE1
pyrimidine deoxyribonucleoside metabolic process: TK1
  The chemical reactions and pathways involving any one of a family of organic molecules consisting of a pyrimidine base covalently bonded to a sugar deoxyribose (a deoxyribonucleoside). (Gene Ontology, GO_0046125)
intermediate-density lipoprotein particle remodeling: LIPC
  The acquisition, loss or modification of a protein or lipid within an intermediate-density lipoprotein particle. (Gene Ontology, GO_0034373)
closure of optic fissure: PHACTR4, SOX11
  The closure of the temporary ventral gap in the optic cup that contributes to its shaping. (Gene Ontology, GO_0061386)
negative regulation of fibroblast apoptotic process: GAS6, SFRP1
  Any process that stops, prevents or reduces the frequency, rate or extent of fibroblast apoptotic process. (Gene Ontology, GO_2000270)
hindbrain tangential cell migration: PHOX2B, TTBK2
  The migration of a cell in the hindbrain in which cells move orthogonal to the direction of radial migration. (Gene Ontology, GO_0021934)
geranylgeranyl diphosphate metabolic process: PLPP6
  The chemical reactions and pathways involving geranylgeranyl diphosphate, a polyprenol compound involved in the biosynthesis of a variety of terpenoids including chlorophylls, carotenoids, tocopherols, plastoquinones, and the plant hormones gibberellins. (Gene Ontology, GO_0033385)
